Organism: Homo sapiens
Source: ChEA3 tissue library, ovary
Content: genes co-expressed with the factor in samples of this tissue

Co-expressed genes (300):
PITPNM2, ZNF575, RPAP1, RWDD4P2, NOL6, ZNF574, TBL1Y, AL356585.1, AL356585.2, GEMIN8P4, RP11-126O22.9, RP11-490H24.5, BCRP2, TAF3, ZMYND19, RP11-134E15.2, AL365273.1, AP000357.4, MEIG1, YBX1P10, RP11-369G6.2, C1DP4, MTND1P8, MTND5P27, RP11-686D22.7,
RP11-341G5.2, PGAM1P12, TTLL11, CRTC3, TRIM63, RP11-485M7.1, RP11-486O13.3, RPS10P20, RPL7AP73, IGHV3-25, AZU1P1, RP11-163E9.2, OR4A48P, GPR101, RPL12P30, IGLL3P, GAPDHP55, USB1, TRAF6P1, PGAM1P9, RP11-464D20.2, PRDX2P2, RP11-312J18.5, RP13-582O9.6, RP11-46B11.2,
CFAP144P2, OR7E111P, MYL4, PPM1G, DHX38, PTENP1, CAV3, CTD-2102P23.1, HNRNPA1P53, AC000374.1, CARD8, DDX11L9, PHB1P5, LL0XNC01-116E7.5, GOT2, RP11-409C19.2, BNIP3P27, RP11-1415C14.4, NUDC, PGAM1P10, SIRPD, ENPP7P12, NDUFAF4P1, RP11-446E24.4, SURF4,
RP11-325E14.5, MEN1, MCM6, POLA2, GBA1LP, RP11-386M24.4, CBX1P2, RP11-456J20.1, AC092798.2, ASMT, GNPDA2, LRRC45, GPR3, RP3-347M6.2, PTMAP4, TAF15, RP11-474D14.2, RP11-77K12.7, USP17L15, RP1-95L4.2, PLA2G2C, FAM9A, PXDC1, TREH, AC010240.2,
RP11-145E5.5, SORBS3, FABP5P11, MTCO1P11, RP11-321N4.5, LL0XNC01-16G2.1, JPH1, BNIP3P37, RP11-113A11.1, U2AF1, SMARCB1, TTF1, RP11-1G11.2, RP11-757G14.3, MAP1LC3BP1, GAPDHP47, RP11-52B19.10, RP11-603B24.1, KLC2, SRRT, CARM1LP, CELP, RP11-1099M24.7, RP11-229P13.27, ATAT1,
ELAC2, AHCYP7, GAPDHP70, ACIN1, SAFB2, NDE1P2, AP000275.65, SPIN2A, CTD-2248H3.1, AL135791.1, ATXN7L1, ANXA2R, PRKACA, NUDT7, SAPCD1, ZNF705D, GCNT1P1, TAL1, PAICS, HRAS, KCNK17, VAC14, KIAA0408, ZNF418, CKS1BP6,
POLG2, CYP2C19, RP3-375P9.2, KBTBD12, PGAM1P6, SIRT3, SUPT6H, RP11-124D2.7, ENKD1, XRCC3, RP11-797H7.1, RP11-631M6.2, DGCR8, GPS2, PATZ1, TMEM143, CACNA1E, BAP1, TCOF1, CNTROB, NDOR1, PLK1, GAPDHP38, KCTD11, TBX19,
C16orf86, MEIS2, SURF6, HNRNPM, AC067945.3, ARHGAP35, TBC1D3C, LIG1, PLCG1, RP11-266I3.1, RAPGEF2, RTEL1, CDHR3, ATF4P3, DAZAP1, FTLP14, SNRPEP4, FPGS, C9orf78, RP11-381E24.1, AC006116.27, RP11-655B23.1, TUBB6, HEXIM2, FANCA,
TYMS, RP11-570L14.1, AFG3L1P, ABHD1, AC006486.9, FOXRED2, POLR3GP1, RP11-455G16.1, DDX39B, EWSR1, UCP3, THOP1, GEMIN4, SRP72P2, ST20-MTHFS, IFT70A, MAD1L1, CTB-50L17.10, LMNB2, SIRT2, TAF10, RP13-75G22.1, ACTR5, RP11-136C24.3, GGT8P,
SGTA, MRPL12, KLF4P1, SRSF4, MLLT1, KLHL35, MTCO1P18, AC004158.1, TEX47, KIF18B, MED25, ARHGDIA, NOC2L, CH507-9B2.4, TBC1D3, RP11-678L1.1, RP11-192C21.1, KARS1P3, DCAF1, ZC3H4, SLC7A6OS, CENPT, SPAG8, MPZ, UBE2MP1,
MRM1, STX16-NPEPL1, SPATA33, PDPR, RPL5P13, FBF1, TAF1C, ESPL1, CCDC86, RIPOR1, DDX54, FUS, ORC1, ENTR1, NALCN, GNL1, NCLN, BPIFB4, RBM14, RECQL4, VSX1, YBX1P2, RABL6, BRPF1, HNRNPD,
KHSRP, SPINDOC, SART1, FBXL19, GOT2P2, PPP5C, CFAP73, RBM28, PDLIM7, KIF24, ZBTB8OSP2, PRR14, FAM8A6P, KPTN, MTHFD2P1, AL023875.1, PTBP1, STIM1, PABPC1P1, NPRL3, NUCLEOLIN, PRKCSH, RP11-244F12.1, RAD54L, MDS2

Transcription factor: SAFB (scaffold attachment factor B)
